chlamydia
Homo sapiens, Rat Genome Database disease ontology annotations

A commensal bacterial infectious disease that is caused by Chlamydia trachomatis.

Identifier: DOID:11263
Synonyms: Chlamydia Infection; chlamydia infections; chlamydial disease; chlamydial Infection; chlamydia trachomatis infectious disease
Parent terms: is a commensal bacterial infectious disease; is a Bacterial Sexually Transmitted Diseases; is a Chlamydiaceae Infections
Child terms with annotated genes: Chlamydia pneumonia (6); trachoma (6)
Evidence codes: EXP inferred from experiment; IEP expression pattern; ISO sequence orthology

Genes annotated directly (11):
- CCR5 (C-C motif chemokine receptor 5): ISO PMID:16118671
- CD40 (CD40 molecule): ISO PMID:20102413
- FOXP3 (forkhead box P3): treatment, IEP PMID:30832593
- ICAM1 (intercellular adhesion molecule 1): ISO PMID:19728926
- IDO1 (indoleamine 2,3-dioxygenase 1): treatment, IEP PMID:30832593
- IFNG (interferon gamma): EXP from CTD PMID:19203382
- IL13 (interleukin 13): ISO PMID:21573182
- IL17A (interleukin 17A): ISO PMID:19812198; ISO PMID:20228193
- MIR21 (microRNA 21): ISO PMID:27448447
- TGFB1 (transforming growth factor beta 1): treatment, IEP PMID:30832593
- TNF (tumor necrosis factor): EXP from CTD PMID:19203382

Further genes annotated to more specific terms (9):
- CD274 (CD274 molecule)
- PIK3CD (phosphatidylinositol-4,5-bisphosphate 3-kinase catalytic subunit delta)
- COL1A1 (collagen type I alpha 1 chain)
- HLA-B (major histocompatibility complex, class I, B)
- IDO2 (indoleamine 2,3-dioxygenase 2)
- PDCD1 (programmed cell death 1)
- CXCL8 (C-X-C motif chemokine ligand 8)
- IL10 (interleukin 10)
- NOS2 (nitric oxide synthase 2)
